Organism: Homo sapiens
Source: Harmonizome dataset NURSA Protein-Protein Interactions
Set type: interacting protein
Association: protein-protein associations by co-occurrence of proteins in complexes recovered using IP-MS
Measurement: protein complex by immuno-precipitation followed by mass spectrometry

Genes (7):
- CCDC106 (coiled-coil domain containing 106)
- RAD1 (RAD1 checkpoint DNA exonuclease)
- PFKFB1 (6-phosphofructo-2-kinase/fructose-2,6-biphosphatase 1)
- S100A8 (S100 calcium binding protein A8)
- SERPINB4 (serpin family B member 4)
- PKP1 (plakophilin 1)
- SERPINB3 (serpin family B member 3)

Gene set: LGALS7B
lectin, galactoside-binding, soluble, 7B. The galectins are a family of beta-galactoside-binding proteins implicated in modulating cell-cell and cell-matrix interactions. Differential and in situ hybridization studies indicate that this lectin is specifically expressed in keratinocytes and found mainly in stratified squamous epithelium. A duplicate copy of this gene (GeneID:3963) is found adjacent to, but on the opposite strand on chromosome 19. [provided by RefSeq, Jul 2008] (NCBI Entrez Gene Database, 653499)
Link: http://www.ncbi.nlm.nih.gov/gene/653499
